Organism: Homo sapiens
Source: Comparative Toxicogenomics Database

Therapeutic target genes (3):
- NOS3 (nitric oxide synthase 3): PMID 18070013
- VEGFA (vascular endothelial growth factor A): PMID 18416461
- AVP (arginine vasopressin): PMID 6696534

Marker or mechanism genes (1):
- DGUOK (deoxyguanosine kinase): OMIM 617068

Disease: Hypertension, Portal
Identifier: MESH:D006975
